GO0005385 zinc ion transmembrane transporter activity
Mus musculus, miEAA, miRWalk GO mature

microRNAs (8):
- mmu-miR-425-5p
- mmu-miR-190a-5p
- mmu-miR-26a-5p
- mmu-miR-149-5p
- mmu-miR-15a-5p
- mmu-miR-30e-5p
- mmu-miR-34b-5p
- mmu-miR-136-5p
